Organism: Homo sapiens
Source: Enrichr library Rare Diseases AutoRIF ARCHS4 Predictions
Set type: genes associated with a disease
Resource: https://amp.pharm.mssm.edu/geneshot/

Genes (200):
CAPNS2 PLA2G4F SACK1B ITPR3 EIF4G1 KLK5 RAB25 RHOD KRT6C ADAM15 KPLCE KIAA1671 TSHR KRT6B KRT5 GJB6 KRT7 IL36RN PKP3 KRT16 CERS3 ESRP2 HAS3 FOXN1 CEP170B
CSTA PNLIPRP3 FLNB CLUH C22orf23 CDH1 ITPKC ABCA12 SPRR1B FERMT1 ARHGEF34P IRF6 ADGRF4 ITGB4 FOXE1 LSR ITGA3 LAMA5 GJB2 CLDN4 UPF1 RP1-20N18.10 TMBIM1 FGFBP1 KRT17P2
ALOX12B PGLYRP3 MAP3K6 POF1B ZNF750 DSG1 GJB5 LAD1 PGLYRP4 CD9 KLK7 LCE2C HR PPP1R13L TNS4 GRHL2 NHSL3 SDC1 SNX33 CRYBG2 MICALL1 TACSTD2 SPRR2G SPRR2E CLCA2
STK24 CTD-2182N23.1 JAG2 KCTD11 KRT6A ST14 LCE1C SERPINB13 ANXA8 COL7A1 SERPINA12 ZDHHC5 PKP1 AQP3 S100A14 GIPC1 F11R GJB3 ERF TINAGL1 MINK1 CLTB SBSN RIPK4 DSC3
CTNND1 ARHGEF5 CNOT12 LGALS7 ITGB6 CDSN NECTIN4 LYPD3 ELMO3 PRSS22 DSG3 BAIAP2L1 SLC9A1 KRT17 TGM1 SLC27A4 IL20RB LCE2D SLC26A4 DSP PPL SPINT1 TRIM29 DSC1 MST1R
GPR87 CALML3 SACK1G PROM2 LAMA3 EVPL CAPN1 KRT15 LCE6A GJB4 SEMA3F PAX8 SPINK5 C1orf116 PTHLH SDC4 CDC42BPG CALML5 CDH3 LY6D ST6GALNAC2 EPS8L2 SACK1H CWH43 ANXA8L1
KRT75 SERINC2 EPPK1 TP63 SERPINB5 ASPRV1 BNC1 RARG LGALS7B TMEM63B SCRIB PERP DUOXA1 ALOXE3 ALS2CL NDRG1 NECTIN1 KRTDAP SFN EPS8L1 CBLC LCE1B GRHL3 WFDC5 ESRP1
EPHA2 IFFO2 IVL FAT2 EPN3 DSC2 LAMB3 MOGS PLCH2 ACTN4 KRT1 EHF KLF5 LCE2B COL17A1 DMKN COL9A3 CLDN1 JUP PLXNB2 LAMC2 LCE1A SEMA4B TFCP2L1 KRT14

Gene set: Popliteal pterygium syndrome
